# SaOS-2

Organism: Homo sapiens
Source: Enrichr library DepMap WG CRISPR Screens Broad CellLines 2019
Set type: genes whose CRISPR knockout reduces the fitness of a cancer cell line
Resource: https://depmap.org/

Genes (311):
AAAS, ABCG1, ABT1, ACD, ACTR5, ADAR, ADNP, ADSS2, ANKRD11, ANKRD17, ANKS6, ANXA9, AP1M1, AP3S1, APC, ARF1, ARHGAP11B, ARID2, ARPP19, ASB6, ASCL5, ASF1A, ASF1B, ASH2L, ATP5F1A,
ATP5MG, ATP5MK, ATP5PB, B4GALT3, BCCIP, BET1, BPTF, BRAT1, BRD8, BTAF1, C12orf56, C3orf38, CAB39, CACYBP, CBFB, CBLN1, CCDC12, CCDC137, CCNE2, CDCA3, CDK12, CDS2, CENPS, CHLSN, CHTF18,
CLK2, CLN6, CLPS, CNEP1R1, CNPY2, COA5, COA6, COG6, COPS9, COQ5, COX10, CTC1, CTDNEP1, CTU1, CWC25, CYP4F11, DARS2, DAZAP2, DCAF6, DDRGK1, DDX19B, DIDO1, DIPK1A, DMRTA2, DNAJA1,
DPPA5, DPY30, DSCC1, DYRK1A, E2F3, EAF1, ECT2L, EGLN2, ELP4, ENSA, EPC2, EPS8L1, ESCO2, ESPN, ETV3, EXOC2, FAAP100, FAAP24, FAM219A, FANCA, FANCC, FANCE, FANCF, FANCG, FANCI,
FANCL, FANCM, FBXO7, FCGR1BP, FDX1, FIS1, FOSL2, FOXL2, FSAF1, FURIN, GATAD2A, GCSH, GLRX3, GON4L, H2BC18, HAPLN2, HAX1, HMCES, HNRNPA2B1, HYDIN, IGF1R, INO80B, INTS12, IPO5, IRS1,
IRS2, ITGAV, JPH4, JUN, KCNA10, KCTD10, KIAA1143, KIF20A, KIF21B, KLF7, KMT2B, KRTAP21-1, KRTCAP2, KXD1, LAIR1, LAMTOR1, LARP1, LARP4, LCE1E, LCE3A, LEMD2, LENG1, LIAS, LLPH, LUC7L2,
LURAP1, MAEA, MAPK14, MAPKAP1, MCM10, MCRS1, MEAF6, MED27, MED31, MEMO1, MEN1, MEX3A, MIA3, MINDY1, MINDY2, MON2, MRPL23, MRPL24, MRPL37, MRPL46, MRPL51, MRPS30, NCOA5, NDUFA3, NDUFAF1,
NDUFS1, NDUFS8, NFATC2IP, NSMCE4A, NSRP1, NUP50, NXT1, OBSL1, OPA1, OR4N2, OR6C6, OSBP, OVCA2, PABIR1, PARN, PDCD6IP, PDE12, PEF1, PGPEP1, PIGB, PIK3R2, PLEKHN1, PRAMEF5, PRCC, PRDX1,
PRKAR2A, PRODH, PRP4K, PSAT1, PSMD9, PTAR1, PTMA, PTOV1, PTTG1, RAB11A, RAB5IF, RANBP1, RANBP3, RANBP9, RBM12, RBX1, REXO2, RFFL, RFX5, RMND5A, RNASEH2A, RNASEH2B, RPL26L1, RPUSD3, RPUSD4,
RRAGA, RUNX2, SAFB, SAP130, SCNM1, SEC23IP, SEPHS1, SETD5, SHLD1, SLBP, SLC25A28, SLC2A1, SLC30A9, SLC31A1, SLC35D1, SLC3A2, SLC4A5, SLX4, SMARCA5, SMARCAL1, SNRPA, SNRPB2, SP3, SPATA31A5, SPTSSA,
SSB, STEAP3, STN1, STRA13, SUB1, SUCO, SUDS3, SURF4, SV2A, SYT5, TAF1A, TBP, TEFM, TFG, TFPT, TIPRL, TM7SF2, TMEM183A, TMOD4, TPM2, TRMT10C, TRMT6, TROAP, TSSK3, TTC14,
TVP23C, TWF1, UAP1, UBE2Q1, UBE2S, UBE2T, UCHL5, UCN, UPF3A, USE1, USP17L5, VN1R1, VPS16, VPS37B, VPS37C, VPS39, VPS54, WDR48, WDR83OS, WWTR1, XRCC1, ZBTB7A, ZBTB7B, ZC3H10, ZC3H11A,
ZEB2, ZMIZ1, ZNF132, ZNF133, ZNF174, ZNF335, ZNF581, ZNF658, ZNF8, ZNHIT1, ZZZ3
